Organism: Homo sapiens
Source: Enrichr library Rare Diseases AutoRIF Gene Lists
Set type: genes associated with a disease
Resource: https://amp.pharm.mssm.edu/geneshot/

Genes (159):
ABO, ABR, ACR, ADA, AGA, AGT, AIRE, ANG, ANGPT2, APC, AQP4, ARC, ASL, BAD, BCR, BID, BPI, C2, C3, C5, C6, C7, C9orf72, CA2, CAD,
CADM1, CARS1, CAST, CCL2, CCL20, CCR2, CCR6, CD14, CD19, CD209, CD34, CD4, CD80, CD86, CEACAM5, CFD, CHAT, CHIA, CIC, COIL, COL3A1, COL5A1, CPE, CRH, CRP,
CTSC, CTSS, DCN, DKK3, DMBT1, EBP, EDA, EGFR, ENAM, FAP, FGF2, FGR, FLCN, FOS, FTL, GAL, GAN, GARS1, GDA, GFAP, GK, GZMB, HP, IDE, IDH1,
IDS, IL10, IL13, IL6, IRAK1, IRAK2, ITCH, KIN, KIT, KY, LBP, LEPR, LIPA, LTB, LTF, MAK, MAL, MALL, MAPDA, MARK2, MARS1, MCC, MIP, MNDA, MPI,
MR1, MSC, MSN, MUC1, MVD, MVP, MYD88, NAPB, NES, NF2, NMS, NPS, NPY, NSF, NUCLEOLIN, PAM, PGD, PIP, PKD2, POLE, POLL, POMC, POR, POU3F4, PRKN,
PRL, PTH, PTN, RAN, RECK, REN, RHO, SACS, SAG, SCAP, SCD, SCT, SELL, SFN, SKI, SLC26A4, SLPI, SMS, SPR, SRI, STH, STIL, TF, TLE5, TLR2,
TLR4, TNF, TRH, TTPA, URAD, VASN, VHL, VIP, ZAN

Gene set: Cerebrospinal fluid leak
